# LOK

Organism: Homo sapiens
Source: Harmonizome dataset Kinase Library Serine Threonine Kinome Atlas
Set type: kinase
Association: substrate-kinase associations from high-thorughput phosphoproteomics data
Measurement: protein phosphorylation by PSPA

serine/threonine kinase 10. This gene encodes a member of the Ste20 family of serine/threonine protein kinases, and is similar to several known polo-like kinase kinases. The protein can associate with and phosphorylate polo-like kinase 1, and overexpression of a kinase-dead version of the protein interferes with normal cell cycle progression. The kinase can also negatively regulate interleukin 2 expression in T-cells via the mitogen activated protein kinase kinase 1 pathway. [provided by RefSeq, Jul 2008] (NCBI Entrez Gene Database, 6793)

Genes (100):
RAPH1, UTP15, CASP3, C11orf52, PKP3, PKP1, TNNI3, KIAA1671, EHD4, EHD2, EGFR, SNRPA1, PPP1R11, NF2, UBE2O, LARP1, RPS3A, GANAB, MARCKSL1, CCDC85C, PLXNB1, MSN, ARHGAP35, VDR, VTN,
FMNL2, PLEKHA5, MOB3A, RASAL3, STK24, FRK, METAP2, FRMD4B, USP43, SLC1A3, MTF2, S1PR1, MSX2, PA2G4, FNBP1, ELF1, SRSF7, EIF2AK2, PIGB, ERBB2, SHC1, RDX, DHCR24, FCGR2A, MYH9,
FHOD1, RICTOR, NFATC1, AP2B1, AEBP2, PHF2, ANKRD33B, PDXDC1, KLF4, DAPK3, STK10, STIM1, MOB1B, MOB1A, SYT6, GSDME, ADCY2, CYFIP1, RASA1, EZR, SLK, AGMO, CYTH2, NLGN4X, MAP3K11,
CDR2L, ZNF318, RALA, PPP1R3E, BRAF, FOXG1, NOLC1, TP53, DGKG, PRDM2, FTSJ3, KCNH2, LIMK2, KCNJ12, ARHGAP25, MARCKS, PITPNA, NHERF1, CASS4, CLK2, HSPB1, BAG6, CARD9, JUP, MYL9
